# Lung_Miura02_27genes

Organism: Homo sapiens
Source: GeneSigDB
Tissue: Lung
Study organism: Human
Platform: Custom cDNA Array
Source paper: PMID 12036940, Table41

Table 4. Twenty-seven genes that classify survivors and nonsurvivors  and the information of genomic imbalance *If the minimal region and the percentage of genomic imbalance involvement were known  they were written in the parentheses. The data of references 36 and 45 was analyzed with adenocarcinomas only. The data of references 38 39 40 41   43   46   and 47 was analyzed with LOH analysis with polymorphic markers. The data of references 19   36   38   and 45 was analyzed with comparative genomic hybridization. 

Genes (22):
- NCKIPSD (NCK interacting protein with SH3 domain)
- PSMC5 (proteasome 26S subunit, ATPase 5)
- AUP1 (AUP1 lipid droplet regulating VLDL assembly factor)
- KRT9 (keratin 9)
- NDFIP2 (Nedd4 family interacting protein 2)
- NDUFS3 (NADH:ubiquinone oxidoreductase core subunit S3)
- ASB6 (ankyrin repeat and SOCS box containing 6)
- IRF2BP2 (interferon regulatory factor 2 binding protein 2)
- ANAPC2 (anaphase promoting complex subunit 2)
- SMAP2 (small ArfGAP2)
- ASMTL (acetylserotonin O-methyltransferase like)
- NXF1 (nuclear RNA export factor 1)
- NOP2 (NOP2 nucleolar protein)
- DCTD (dCMP deaminase)
- ZW10 (zw10 kinetochore protein)
- RPL24 (ribosomal protein L24)
- EYA2 (EYA transcriptional coactivator and phosphatase 2)
- ESYT1 (extended synaptotagmin 1)
- COX14 (cytochrome c oxidase assembly factor COX14)
- BUB3 (BUB3 mitotic checkpoint protein)
- PSMC1 (proteasome 26S subunit, ATPase 1)
- TPRA1 (transmembrane protein adipocyte associated 1)
